Organism: Homo sapiens
Source: Harmonizome dataset MiRTarBase microRNA Targets
Set type: microRNA
Association: target gene-microRNA associations from low-throughput or high-throughput microRNA targeting studies
Measurement: association by data aggregation

Genes (16):
ARL6IP5, RAN, DBR1, PPP2R5C, RICTOR, SLC9A6, RHOA, MCM4, PPIA, XK, NUS1, TNKS2, INHBA, C1orf198, CIPC, ACADVL

Set: hsa-miR-31-3p
Link: http://mirtarbase.mbc.nctu.edu.tw/php/detail.php?mirtid=MIRT007065
